establishment or maintenance of bipolar cell polarity
Candida parapsilosis CDC317, Gene Ontology annotations

Any cellular process that results in the specification, formation or maintenance of a bipolar intracellular organization or cell growth patterns.

Identifier: GO:0061245
Parent terms: is a establishment or maintenance of cell polarity
Aspect: biological process
Evidence codes: IEA electronic annotation

Genes annotated directly (1):
- CDC24 (Rho family guanine nucleotide exchange factor): acts upstream of or within, IEA
